# endocrine system disease

Organism: Xenopus tropicalis
Source: Alliance of Genome Resources disease annotations
Further genes annotated only to more specific terms: 2510
Evidence codes: IEA electronic annotation

A disease of anatomical entity that is located in endocrine glands which secretes a type of hormone directly into the bloodstream to regulate the body.

Associated genes (4):
- b4galt1 (UDP-Gal:betaGlcNAc beta 1,4- galactosyltransferase, polypeptide 1, gene 1): implicated via orthology, IEA based on B4galt1 (Mmu)
- b4galt1.2 (UDP-Gal:betaGlcNAc beta 1,4- galactosyltransferase, polypeptide 1, gene 2): implicated via orthology, IEA based on B4galt1 (Mmu)
- esr1 (estrogen receptor 1): implicated via orthology, IEA based on ESR1 (Hsa)
- pcsk1 (proprotein convertase subtilisin/kexin type 1): implicated via orthology, IEA based on Pcsk1 (Mmu)

Identifier: DOID:28
Synonyms: diseases of endocrine system; DISORDER OF ENDOCRINE SYSTEM; endocrine disease; endocrine diseases; endocrine system diseases
Parent terms: is a disease of anatomical entity
Child terms with annotated genes: autoimmune disease of endocrine system (236); endocrine-cerebro-osteodysplasia syndrome (1); proprotein convertase 1/3 deficiency (1); alopecia, neurologic defects, and endocrinopathy syndrome (1); parathyroid gland disease (59); gonadal disease (576); pancreas disease (723); liver disease (1138); thyroid gland disease (268); pituitary gland disease (85); thymus gland disease (3); Dwarfism (136); Endocrine Gland Neoplasms (947); Endocrine Bone Diseases (49); diabetes mellitus (1038); adrenal gland disease (67)
